GO term: myelin sheath
Species: Homo sapiens
Database: Gene Ontology annotations
Description: An electrically insulating fatty layer that surrounds the axons of many neurons. It is an outgrowth of glial cells: Schwann cells supply the myelin for peripheral neurons while oligodendrocytes supply it to those of the central nervous system.
Identifier: GO:0043209
Parent terms: is a cellular anatomical structure
Child terms with annotated genes: myelin sheath abaxonal region (5); myelin sheath adaxonal region (5); compact myelin (15); lateral loop (4)
Aspect: cellular component
Evidence codes: IBA biological aspect of ancestor; IDA direct assay; IEA electronic annotation; ISS sequence or structural similarity

Genes annotated directly (13):
- ASPA (aspartoacylase): is active in, IEA
- CALML3 (calmodulin like 3): is active in, IBA
- CLCN2 (chloride voltage-gated channel 2): located in, IDA PMID:22405205; IEA
- CNP (2',3'-cyclic nucleotide 3' phosphodiesterase): located in, IDA PMID:2423644; IEA
- CNTN2 (contactin 2): located in, ISS; IEA
- GPM6B (glycoprotein M6B): is active in, IBA
- MAG (myelin associated glycoprotein): located in, IDA PMID:6200494; IEA
- MBP (myelin basic protein): located in, IDA PMID:19855925; IEA
- MYO1D (myosin ID): located in, ISS (part of peripheral nervous system); ISS (part of oligodendrocyte); ISS; IEA
- PLEC (plectin): is active in, IEA
- PLLP (plasmolipin): located in, IDA PMID:26002055; IEA
- PRXL2B (peroxiredoxin like 2B): located in, IEA; ISS (part of oligodendrocyte) PMID:18006499
- SIRT2 (sirtuin 2): located in, ISS; IEA

Genes annotated directly: located in, IEA (12):
ERBB2, PMP2, TUBB4A, SERINC5, TSPAN2, GDI1, GJC2, CA2, BCL2, CA13, GJC3, MPZ

Genes annotated directly: is active in, IBA | located in, IEA (6):
CALM1, CALM2, CALM3, ERMN, HSP90AA1, PLP1

Further genes annotated to more specific terms (17):
JAM3, PALS1, PRKCI, DLG1, STX4, EXOC4, CLDN19, PTEN, CLDN5, MARVELD2, MPDZ, ANXA2, SCRIB, ITGB1, PRKCZ, NCMAP, PMP22
